microRNA set: GGAGUGC
Species: Homo sapiens
Database: miEAA, miRBase Seed family mature

microRNAs (1):
hsa-miR-504-3p
